microRNA set: homotypic cell-cell adhesion
Species: Homo sapiens
Database: miEAA, miRPathDB GO Biological process mature

microRNAs (5):
hsa-miR-203a-3p, hsa-miR-222-3p, hsa-miR-29b-3p, hsa-miR-34a-5p, hsa-miR-378a-3p
